Disease: Polychondritis, Relapsing
Species: Homo sapiens
Database: DisGeNET, all sources
UMLS: C0032453
Class: Disease or Syndrome

Score below 0.1, mostly text-mined (10):
- SMUG1 (single-strand-selective monofunctional uracil-DNA glycosylase 1)
- ATN1 (atrophin 1)
- HLA-B (major histocompatibility complex, class I, B)
- CXCL8 (C-X-C motif chemokine ligand 8)
- IL10 (interleukin 10)
- MMP3 (matrix metallopeptidase 3)
- RPA1 (replication protein A1)
- CCL2 (C-C motif chemokine ligand 2)
- CCL4 (C-C motif chemokine ligand 4)
- TNF (tumor necrosis factor)
